Organism: Homo sapiens
Source: miEAA, miRPathDB GO Molecular function mature

microRNAs (1):
- hsa-miR-3668

microRNA set: DNA topoisomerase type II (ATP-hydrolyzing) activity
